Organism: Drosophila melanogaster
Source: Alliance of Genome Resources curated wild-type expression

Genes expressed here (2):
- wg (wingless): (pupal stage, immunohistochemistry) PMID:21690416
- en (engrailed): (third instar larval stage, in situ reporter) PMID:9187141

Structure: ventral histoblast nest abdominal
Bilaterally-paired histoblast nest found in the epidermis of abdominal segments 1-7. This nest is found in a ventral position and contains approximately 15 cells.
Identifier: FBbt:00001818
Parent terms: is a histoblast nest; is a ventral imaginal tissue
